Organism: Homo sapiens
Source: Harmonizome dataset GeneRIF Biological Term Annotations
Set type: biological term
Association: gene-biological term associations from literature-supported statements describing functions of genes
Measurement: association by literature curation

Genes (10):
- ANPEP (alanyl aminopeptidase, membrane)
- CCL15 (C-C motif chemokine ligand 15)
- FCRL4 (Fc receptor like 4)
- IL10 (interleukin 10)
- NFKB1 (nuclear factor kappa B subunit 1)
- PLG (plasminogen)
- PRKACB (protein kinase cAMP-activated catalytic subunit beta)
- PRKCD (protein kinase C delta)
- TBX21 (T-box transcription factor 21)
- TLR2 (toll like receptor 2)

Set: monocytoid
